SIK2 (salt inducible kinase 2)
Homo sapiens, KEA3, STRING.bind library

Content: physical partners from STRING

Interacting proteins (11):
PPP2CA, PPP2R1B, PPP2R2C, SFN, VCP, YWHAB, YWHAE, YWHAG, YWHAH, YWHAQ, YWHAZ
